# Urease complex

Organism: Homo sapiens
Source: Enrichr library Jensen COMPARTMENTS
Set type: proteins located in a subcellular compartment
Resource: http://compartments.jensenlab.org/

Genes (84):
- ACADM (acyl-CoA dehydrogenase medium chain)
- ACADVL (acyl-CoA dehydrogenase very long chain)
- ADH1A (alcohol dehydrogenase 1A (class I), alpha polypeptide)
- ADH1B (alcohol dehydrogenase 1B (class I), beta polypeptide)
- ADH4 (alcohol dehydrogenase 4 (class II), pi polypeptide)
- ADH6 (alcohol dehydrogenase 6 (class V))
- ADH7 (alcohol dehydrogenase 7 (class IV), mu or sigma polypeptide)
- AKR1C2 (aldo-keto reductase family 1 member C2)
- ALB (albumin)
- ARHGEF7 (Rho guanine nucleotide exchange factor 7)
- ATP12A (ATPase H+/K+ transporting non-gastric alpha2 subunit)
- ATP4A (ATPase H+/K+ transporting subunit alpha)
- B4GALNT2 (beta-1,4-N-acetyl-galactosaminyltransferase 2 (SID blood group))
- CASP1 (caspase 1)
- CD209 (CD209 molecule)
- CD4 (CD4 molecule)
- CD40LG (CD40 ligand)
- CD79A (CD79a molecule)
- CD83 (CD83 molecule)
- CD86 (CD86 molecule)
- CD8A (CD8 subunit alpha)
- CENPV (centromere protein V)
- CKAP2 (cytoskeleton associated protein 2)
- CLNK (cytokine dependent hematopoietic cell linker)
- COPA (coat protein complex I subunit alpha)
- CXCR1 (C-X-C motif chemokine receptor 1)
- DLAT (dihydrolipoamide S-acetyltransferase)
- DOK1 (docking protein 1)
- ELAVL3 (ELAV like RNA binding protein 3)
- ELP1 (elongator acetyltransferase complex subunit 1)
- EXOC3 (exocyst complex component 3)
- FARSA (phenylalanyl-tRNA synthetase subunit alpha)
- GAST (gastrin)
- GPR132 (G protein-coupled receptor 132)
- HAL (histidine ammonia-lyase)
- HMGCL (3-hydroxy-3-methylglutaryl-CoA lyase)
- HSPA4 (heat shock protein family A (Hsp70) member 4)
- HSPD1 (heat shock protein family D (Hsp60) member 1)
- HSPE1 (heat shock protein family E (Hsp10) member 1)
- HTRA1 (HtrA serine peptidase 1)
- IL18 (interleukin 18)
- ITGAX (integrin subunit alpha X)
- KANK2 (KN motif and ankyrin repeat domains 2)
- LCP1 (lymphocyte cytosolic protein 1)
- LGALS1 (galectin 1)
- MAGEC1 (MAGE family member C1)
- MLYCD (malonyl-CoA decarboxylase)
- MMP2 (matrix metallopeptidase 2)
- MON1B (MON1 vesicular trafficking associated B)
- MRC1 (mannose receptor C-type 1)
- MTO1 (mitochondrial tRNA translation optimization 1)
- MUC5AC (mucin 5AC, oligomeric mucus/gel-forming)
- MUC6 (mucin 6, oligomeric mucus/gel-forming (gene/pseudogene))
- NASP (nuclear autoantigenic sperm protein)
- NEGR1 (neuronal growth regulator 1)
- NLRP3 (NLR family pyrin domain containing 3)
- NOD1 (nucleotide binding oligomerization domain containing 1)
- NTSR1 (neurotensin receptor 1)
- PAQR7 (progestin and adipoQ receptor family member 7)
- PCSK6 (proprotein convertase subtilisin/kexin type 6)
- PEX19 (peroxisomal biogenesis factor 19)
- PHB2 (prohibitin 2)
- PHGDH (phosphoglycerate dehydrogenase)
- PRDM10 (PR/SET domain 10)
- PREP (prolyl endopeptidase)
- PTPN11 (protein tyrosine phosphatase non-receptor type 11)
- RASA1 (RAS p21 protein activator 1)
- RASL12 (RAS like family 12)
- S100A8 (S100 calcium binding protein A8)
- SBDS (SBDS ribosome maturation factor)
- SLC25A13 (solute carrier family 25 member 13)
- SLC35A2 (solute carrier family 35 member A2)
- SLC4A1 (solute carrier family 4 member 1 (Diego blood group))
- SMOC1 (SPARC related modular calcium binding 1)
- SST (somatostatin)
- SUMF2 (sulfatase modifying factor 2)
- TBC1D24 (TBC1 domain family member 24)
- TLR2 (toll like receptor 2)
- TMEM185A (transmembrane protein 185A)
- TNFRSF9 (TNF receptor superfamily member 9)
- TRIM37 (tripartite motif containing 37)
- TST (thiosulfate sulfurtransferase)
- UBA1 (ubiquitin like modifier activating enzyme 1)
- ZNF77 (zinc finger protein 77)
